Organism: Homo sapiens
Source: ChEA3 tissue library, upper GI
Content: genes co-expressed with the factor in samples of this tissue

Co-expressed genes (300):
ZNF83, RP11-295P9.2, CXorf58, RP11-471L13.3, RP11-667M19.1, SLC9B1, YES1P1, RP11-374M1.9, DCP1B, HSPD1P11, AC073264.10, UGT3A1, RBP4, CNTNAP3B, KATNAL2, RPS4XP15, SLC35E3, CHRNA6, AC005094.2, HMGN1P38, AP002962.1, NADK2, RPSAP6, PBX4, RPSAP48,
TCAP, RPL21P104, GPR141, RP4-583P15.14, CCDC90B, RP11-325O24.5, RPL5P5, WBP2NL, SCN5A, CACNA1A, PCDHB1, MMAB, FAM124B, GDPGP1, C12orf56, PRR13P2, DMGDH, SCIN, RPL37AP8, CC2D2B, MTO1, PRRG3, OVOL2, BTN2A2, ALG11,
L2HGDH, RP11-445P17.5, DCD, ZBTB8B, ZNF397, RPL21P5, RP11-229P13.2, WIPF3, TTC39C, TMEM223, SYT14, ZNHIT1, LRRC69, ZNF26, TPH1, SEPTIN14, BRCA1, FADS3, AC006509.7, RP5-994D16.11, NQO2, RIC8B, GPM6A, SRGAP1, ARHGEF19,
HAS3, RP11-154D6.2, KLLN, ZNF268, RP11-252I14.1, SLC3A1, ZSWIM1, CHST12, MTHFD2P1, TRIM41, TRABD2A, ORC6, PPM1N, SLC24A2, AC004813.1, ZNF414, LRTM1, AC073333.1, PIGX, RP11-484L7.1, PGBD4, ACAP2, SLC2A4, RP11-290O12.1, SPATA17,
TRIM72, PLEKHA3, USP8, SHOX, TOX4, TNFRSF13C, NR6A1, RPAP2, ZNF426, RP11-93O17.2, LCMT2, SDC3, PLCE1, MYOG, GTF3C2, CFAP69, GTF2IP13, BICC1, PLA2G4C, ZNF70, NABP1, PLD5, CTD-2062F14.2, TPH2, EMX2,
RPLP1P13, PCDHGA10, SCYL3, TTC7B, MAB21L3, CEACAM22P, ZNF7, USP33, RIT1, CCNI2, MIX23, CNNM2, LTO1, SAG, ATAD3C, OSBPL6, RIBC1, RP11-617J18.1, ZDHHC11, GCNT4, RP11-1319K7.1, RP11-195E2.2, CCDC144A, NPM1P40, NFRKB,
RP11-179A10.2, KIR3DX1, MIA2, SULT1A1, NTNG1, BROX, RAD51C, ARID3A, RBFOX3, NEUROD2, LARS1, MSR1, PPARA, ME2, ZNF587P1, SUN3, RP11-745A24.2, RILPL1, FGD3, SLX4IP, CARD8, MIXL1, TBXAS1, ZNF280B, REL,
HNRNPA1P54, RP11-366L18.1, KLHL34, GABBR2, HMGN1P14, CYP46A1, TOP3BP1, ARHGEF26, FBXL18, TMIGD2, REXO1L1P, SLC60A2P1, TMEM106B, TMEM212, LMOD3, RSKR, GRIN2A, SLC13A5, ASB3, SCAND2P, PTGIR, CTAGE8, FBXO15, BAP1, PCDHA4,
PRCP, SENP7, R3HDML, WDPCP, HEPACAM, SENP5, SHH, SRGAP2B, RP11-24B13.2, AL136097.1, HLA-DQA1, FMC1, CCL5, ADAMTSL3, CRB1, PARD6B, ZC3H11D, AVL9, PILRA, AC002366.3, FAM228B, RNASEH2B, SLC30A7, AC109486.1, ANO9,
AC009060.1, LILRB4, GRAMD4P3, PCNX2, ZNF491, KCNJ3, HTRA4, GABPB2, MIMS1, ZNF471, SIX3, CDH18, RP11-354K4.1, CLN3, NANOG, DIPK1C, LIME1, TRAPPC3L, FCRL5, CFAP251, FSIP2, ACBD7, CTD-2521M24.4, ADAM17, RP11-628J14.1,
ERCC4, CDIN1, ARMC2, TRIM73, MIPOL1, RPS10P2, TTC19, INTU, TMEM45A, HOMER2, SCLY, DRG2, ZNF121, OR9Q1, AC008810.1, AL135745.1, ZNF100, KYNU, TTPAL, HS3ST3B1, FAM124A, IREB2, DPPA4, ZBTB20, ATRX,
SINHCAFP3, KLRD1, TTC39B, EDARADD, BTN3A2, RBM22P2, GSTM3, IGHVII-30-43, SOCS2, XAF1, GBP1P1, TFPI, EPB41L2, OPHN1, CCDC122, SPATA4, LCLAT1, ZNF382, GYG2P1, CFAP54, SLITRK2, PM20D2, PABPC1P11, UBE2W, CADPS

Transcription factor: ZNF333 (zinc finger protein 333)
